Gene list: PMC11274428__F1
Species: Homo sapiens
Database: Harmonizome dataset PFOCR Pathway Figure Associations 2024
Description: The PI3K/Akt/mTOR Axis in Head and Neck Squamous Cell Carcinoma (Pathway Figure Optical Character Recognition, )
Study: PMC11274428
Link: https://pfocr.wikipathways.org/figures/PMC11274428__F1.html
Set type: pathway
Association: protein-pathway associations extracted from figures in published literature
Measurement: association by literature curation

Genes (8):
DEPTOR, HIF1A, MDM2, MLST8, MTOR, PTEN, TSC1, TSC2
